POU1F1 (POU class 1 homeobox 1)
Homo sapiens, ChEA3 tissue library, prostate

Content: genes co-expressed with the factor in samples of this tissue

Co-expressed genes (299):
ARL14, TNFRSF21, ITGA2, MMP10, TRBV29OR9-2, DKK1, MALL, TAS2R6P, RP11-530N7.2, C3orf52, ARHGAP42, LMO7, BCAR3, PSEN1, MANSC4, FRMD6, ZSCAN12P1, ADGRF1, VEZF1, SYF2P2, KLF10, CD63, VSTM5, BHLHE41, GCLM,
STX1A, OTUD4, LLNLR-271C9.1, MET, MYH16, OFD1, ARHGAP21, PLEKHF2, INAVA, SERTAD2, DRAXINP1, GLIS3, CLINT1, HMOX1, ERO1A, OPN3, CEACAM1, KRT79, HIVEP2, PPARG, YBX1P7, SYNJ2, SLC9C1, MARK2P11, FBXO34,
GALNT6, MSMP, LIPM, AHR, CTB-60B18.15, SIPA1L1, MYO1B, BIRC3, PLAU, KPNA7, SMCO2, DCAF4, MAL2, NHS, RP11-272G22.2, CAB39, MAMLD1, VN1R11P, ZNF248, IL7, SAT1, RP11-15J10.1, NCOA3, PTPRK, ELF1,
IFNE, RP11-640B6.1, MAPK6P3, PXDN, SMPX, SIX4, WDR95P, MUC5B, PODXL, MED13, PTK2, PARD3, GAREM1, RP11-247I13.6, APOBEC3G, PI3, CD55, CLDND1, LGALS3, TMEM39A, ROS1, PLIN2, RP13-104F24.3, BMAL2, RPL7P25,
TRIB2, STRA6, GK, RAB22A, ITGB8, RSL24D1P8, TMEM92, ABCC3, SESTD1, KRT86, NFE2L3, PPP4R1L, IFNA1, MACC1, UNC13D, CAPN2, AKAP12, SULF2, SPAG9, SLK, HAS2, IL36B, IL13RA2, FER1L4, FAM3C,
ANOS1, TM4SF1, KRTAP3-2, SPRED2, RP3-389A20.5, PAEP, SRSF5, UGDH, TAS2R5, OR7E136P, HOXB5, BACH2, SERPINB4, ZSWIM6, CD274, ZNF251, WASL, CEACAM6, CTD-2509G16.1, BMS1P8, ELK3, KRT75, FABP5P5, MED14, GBP3,
NUAK1, CDCP1, IRAK2, AC013444.1, RP11-689E3.2, CDKN2B, CHMP2B, ETV6, NPAS2, SMURF2, ADAM19, RP11-411G2.1, OR2A3P, RIPK2, NR2C1, RP11-113K21.3, BMS1P11, LURAP1L, ZFYVE1, ZNF281, B3GNT3, NRBF2, HOXB3, ATP5MFP6, RP11-62J1.3,
MXD1, PRRC2C, PLCXD2, MSANTD2, AC006499.2, TCN1, NXPE2, AC016831.5, SNX9, TNNT1, TSPAN3, TBC1D23, FNTB, SPIRE1, CTD-2509G16.3, PPP4R4, CCNB1IP1P2, CXCL17, FOXQ1, CLTRN, NOP56P3, RP1-34B20.19, PSMA2P2, BACE2, RAET1L,
SEMA3A, CCNY, ZC3H12C, FGFR1OP2, MROH3P, LOXL1, FBXW10B, UTP25, TMPRSS11D, TNC, ENTHD1, CTC-287O8.1, AIG1P1, SMAD3, KLF5, MAP4K4, RP6-99M1.1, ANO1, GALNT5, EDN1, MAX, C2CD2, RP11-697G4.4, GCSAM, ARSJ,
SGPP2, EID3, CD59, ZNF165, AQP7P1, VNN1, GPR39, ZSCAN9, ADAMTS14, KRT87P, HNRNPDL, EGR4, STOML3, HSPD1P21, ROBO1, NET1, CLCF1, SH3TC2, SGMS2, KRT12, SLC41A2, CDC50B, RP11-507K12.1, ADAD1P2, MAP4K5,
AC016831.3, MMP3, LYST, DHRS9, PHLDB2, SPTSSB, COL13A1, EPS8, RP13-128O4.3, RP11-385D13.1, PIK3CA, FBXO30, RPL36AP33, WARS1P1, RP11-624D20.1, FGD6, EFNB3, ZSWIM8, IFNWP2, VPS4B, GORAB, PDGFB, ITCH, TRIM9, RP11-203F10.1,
APOBEC3C, SP1, LCN2, KBTBD2, KIAA1549L, RP11-112L18.1, KRT85, MYO5B, RPSAP64, DYRK1A, AFTPH, OR7E7P, ANKRD36C, IFIH1, PAPOLG, YWHAZ, IFNA20P, MRPS15P1, KRTAP9-12P, CREM, SERPINB3, PARP14, RGP1, SLCO1B3
